# CA10

Organism: Homo sapiens
Source: Enrichr library BioPlex 2017
Set type: proteins that physically interact with the named protein or belong to its complex
Resource: http://bioplex.hms.harvard.edu/

Genes (24):
ABT1 ASS1 CALCOCO1 COL6A2 DCTN3 G6PD IMPACT INO80 KCTD15 MTERF4 MTHFD1 NRBP1 NSUN4 PARL PHYHIP PIAS4 PPRC1 PSMG1 PSMG2 PSMG3 PSMG4 TOR1AIP1 TSC22D1 WDHD1
